PAX5 (paired box 5) (part 1 of 4)
Homo sapiens, UniBind robust binding sites

Method: ChIP-seq peaks with a well-placed motif match, within 1000 bases of a transcription start site; from most of the collection's experiments

Genes with a site, most supported first (11218):
ACOT7, AL031848.2, ENSG00000229010, ENSG00000289881, SELENOF, CFAP276, RSBN1, AL137856.1, SF3B4, ENSA, LOC112268239, B4GALT3, AL592295.4, AL592295.5, RN7SL333P, CEP350, AL353708.1, AL136987.1, RO60, UCHL5, ENSG00000279946, RCOR3, DEGS1, LNCATV, ZBTB18,
ENSG00000289055, WDR37, IDI1, ARHGAP21, ITGB1, ITGB1-DT, POFUT4, ENSG00000279689, PPIF, KIF20B, AL157400.3, SLK, ENSG00000289744, LOC102724351, ZNF215, AC087280.2, SAAL1, ENSG00000255254, PSMC3, SNORA57, CSKMT, ENSG00000255432, C11orf98, NUDT8, BIRC3,
LOC105369728, ENSG00000291107, EPS8, STRAP, CCDC91, AC022364.1, DNAJC22, AAAS, USP15, MIR6125, MIRLET7I, LINC01465, MIRLET7IHG, AC048341.2, TMBIM4, ENSG00000228144, METAP2, UQCC6, PPTC7, TRIAP1, GATC, SBNO1-AS1, EP400, SETDB2, UPF3A,
SUPT16H, LOC107984643, LRP10, RBM23, ENSG00000237054, DNAAF2, ENSG00000214900, VCPKMT, SOCS4, WDHD1, ENSG00000275198, MARK3, BAG5, COA8, ENSG00000256500, NIPA1, SECISBP2L, BNIP2, ENSG00000259238, SNX1, AAGAB, IQCH, MAN2C1, ENSG00000260274, FBXO22,
TM2D3, ENSG00000289028, UBE2I, AC120498.9, MAPK8IP3-AS1, FLYWCH1, VPS35L, NSMCE1, NSMCE1-DT, IL21R, ITGAL, Y_RNA, ENSG00000288983, FUS, CNOT1, ZNF23, ENSG00000247324, TMEM231, FBXO31, MAP1LC3B, CYBA, APRT, FANCA, TRPV3, PSMB6,
ZBTB4, ENSG00000181222, MGC12916, AP2B1, EFCAB13, ENSG00000263293, MRPS23, AMZ2, NDUFV2, KLHL14, SMAD7, ARHGAP45, DPP9, ICAM1, AC008737.1, NFKBID, CCDC97, LOC105372401, CALM3, PPP5D1P, DBP, SEC1P, PPP1R15A, KLKP1, PPP2R1A,
UBE2S, ZNF581, ZIK1, ZNF837, UBE2M, ENSG00000267858, ENSG00000236008, ITSN2, SUPT7L, SLC4A1AP, SOCS5, ENSG00000222005, VPS54, ACTR2, ENSG00000273763, LINC01816, MOB1A, MTHFD2, STARD7, ENSG00000204685, AC021188.1, TMEM131, TXNDC9, EIF5B, BCL2L11,
CCNT2, ENSG00000224043, TANK, ENSG00000224467, PDK1, ENSG00000225205, CDCA7, TMEM237, AC007279.2, PIKFYVE, AAMP, PNKD, HDAC4, HDAC4-AS1, HDLBP, SEPTIN2, NOP56, NAPB, MYH7B, GSS, AP001062.3, KLHL22, DRG1, PDXP-DT, PDXP,
GTPBP1, SLC4A7, ULK4, ZNF589, RPP14, HTD2, RPS18P5, ATP2C1, DBR1, SLC25A36, U2SURP, U2SURP-AS1, HPS3, SKIL, ALG3, EEF1AKMT4, EEF1AKMT4-ECE2, ZNF721, PIGG, PDE6B, ARAP2-AS1, TIFA, PRMT9, ZFR, AP3B1,
AC009126.1, MYLK4, NQO2, NQO2-AS1, H1-4, ENSG00000291338, H2BC8, H4C8, ENSG00000289447, H2BC13, H2AC13, ENSG00000217862, MAPK14, TFEB, TOMM6, SYNCRIP, SESN1, CEP57L1, MICAL1, AMD1, ZUP1, EPM2A, AL023806.1, RMND1, DCPH1,
TMEM181, LINC02901, MPC1, ENSG00000261420, MRM2, HUS1, VOPP1, PTPN12, ZNF3, PNPLA8, SMIM30, ENSG00000289630, RPL18P4, NDUFA5, PKIA, MRPS28, YWHAZ, AK3, AL353151.2, SAXO1, RRAGA, PSAT1, KIF27, AL161729.2, GOLGA1,
SET, ENSG00000289000, BCOR, WAS, VCF2, TIMM8A, EOLA1, ENSG00000241489, EOLA1-DT, MRPL20, NADK, PEX10, CEP104, DFFB, NOL9, TAS1R1, SPEN, UBR4, EMC1-AS1, MRTO4, EMC1, ECE1, LINC00339, LINC01635, ENSG00000289694,
ENSG00000289452, ARID1A, SNHG12, TAF12, S100PBP, YARS1, ZMYM1, NDUFS5, CAP1, RNU5F-1, PLK3, STIL, SERBP1, FUBP1, LRRC8B, AL596214.1, BCAR3, MIR760, AL049796.1, CLCC1, RBM15, RBM15-AS1, LAMTOR5, LAMTOR5-AS1, LRIF1,
TRIM33, RNVU1-15, RNVU1-14, AC245014.3, RNVU1-6, ENSG00000233396, AC239799.2, LOC124904613, RNVU1-27, CDC42SE1, GABPB2, SLC39A1, CREB3L4, GBA1, GPATCH4, TADA1, POU2F1, SMG7-AS1, TSEN15, ENSG00000288925, LINC02257, TTC13, ARV1, ZNF692, ZNF692-DT,
RNU6-1205P, DCLRE1C, MLLT10, PDSS1, SELENOOLP, ENSG00000279212, CREM, HNRNPF, WDFY4, SAR1A, CFAP70, HECTD2, TNKS2, TNKS2-DT, FGFBP3, FGFBP3-AS1, CPEB3, MARCHF5, CEP55, CHUK, ENSG00000227492, TAF5, STN1, WDR11, WDR11-DT,
PHRF1, ZBED5, ZBED5-AS1, METTL15, CAPRIN1, LOC101929918, HSD17B12, ATG13, HARBI1, TIMM10, RTN3, CATSPERZ, LTBP3, RAB1B, ENSG00000254762, NDUFC2, NDUFC2-KCTD14, ENSG00000254699, DYNC2H1, LOC100132078, BUD13, BUD13-DT, ZNF202, ENSG00000290080, CHEK1,
ENSG00000288907, FOXRED1, SRPRA, GAPDH, CLEC2D, ETV6, APOLD1, AC092110.1, LINC02909, AMN1, AMN1-AS1, SCAF11, ENSG00000289046, PFKM, TMBIM6, TMT1A, ENSG00000289695, MYL6, MYL6B-AS1, SMARCC2, AC073896.4, STAT2, PTGES3, HSD17B6, PRIM1,
ATP23, CAND1, TSPAN8, ENSG00000242850, ATP2B1, ATP2B1-AS1, CEP83, CEP83-DT, LINC02453, TMPO-AS1, TXNRD1, PRKAB1, PRKAB1-AS1, RNF34, PGAM5, MPHOSPH8, HMGB1, BRCA2, ZAR1L, RB1, CAB39L, SPRYD7, RBM26, RBM26-AS1, ING1,
AP4S1, STRN3, MAX, DLST, IRF2BPL, ADCK1, ENSG00000284959, AL136040.2, CCDC88C, DDX24, IFI27L1, GLRX5, SNHG10, LINC03034, KLF13, RMDN3, DNAJC17, ZFYVE19, TUBGCP4, ZSCAN29, SLC30A4, ENSG00000179362, TRPM7, LOC128092252, POLR2M,
VPS13C, ENSG00000259251, CIAO2A, SLC24A1, INTS14, DENND4A, RNU6-1, PIAS1, AEN, BAIAP3, ABCA3, ABCA17P, TEDC2-AS1, UBALD1, ZC3H7A, ARL6IP1, ENSG00000260342, SGF29, AC020765.2, CD19, LONP2, CNEP1R1, CYLD, CYLD-AS1, MIR3181,
NUP93-DT, CX3CL1, CCL17, TAT-AS1, DHODH, KLHDC4, RPL13, DEF8, MINK1, CTC1, PLD6, AKAP10, BLTP2, SUPT6H, SDF2, SSH2, EFCAB5, PEX12, NBR1, ENSG00000267002, LINC00910, ENSG00000288909, SLC25A39, LOC124904009, ANKRD40,
MKS1, LPO, LOC105371841, ENSG00000290039, CLTC, AC091271.1, TACO1, AMZ2P1, UBALD2, SEC14L1, GAA, ANAPC11, TGIF1, LINC00667, ENSG00000264575, AP001496.2, ANKRD12, SNRPD1, SS18, TRAPPC8, ZNF397, ARK2N, C18orf32, AC100778.3, MIR1539,
TCF4, ENSG00000266844, MIER2, CIRBP, THOP1, SIRT6, ANKRD24, SLC25A23, FBXL12, UBL5, ANGPTL6, RAB3D, TMEM205, CCDC159, ZNF136, ENSG00000266913, RPL18A, JUND, U2AF1L4, ENSG00000188223, PSENEN, ENSG00000267120, ZNF570, ZNF569, AKT2,
SERTAD3, SERTAD3-AS1, PPP1R12C, ZSCAN5A, ZSCAN5A-AS1, ZNF543, ZNF446, AC012313.7, RPL23AP79, RNASEH1, RNASEH1-DT, RPS7, LOC124907726, ROCK2, ASXL2, AGBL5-AS1, AGBL5, EIF2B4, SNX17, BIRC6, FBXO11, CHAC2, CCT4, SPRED2, MCEE,
MPHOSPH10, HK2, HK2-DT, RNF103, ACTR1B, LOC124900516, MITD1, MRPL30, CLASP1, NIFK-AS1, IWS1, FAM168B, DARS1, DARS1-AS1, SSB, WIPF1, NFE2L2, AC079305.1, ENSG00000237298, PMS1, ORMDL1, GTF3C3, HSPD1, ORC2, ENSG00000183308,
BMPR2, AC064836.3, ENSG00000289490, CYP20A1, ENSG00000289294, NRP2, FASTKD2, MDH1B, BARD1, SNHG31, BCS1L, ZNF142, LINC00471, PTMA, DIS3L2, STK35, MIR1292, CDC25B, RASSF2, SLC23A2, TMX4, ENSG00000229766, MAPRE1, AL035420.1, NORAD,
DSN1, BCAS4, ATP5F1E, ENSG00000289837, FNDC11, ENSG00000159216, RRP1, PTTG1IP, ENSG00000289009, MCM3AP, YBEY, HDHD5, HDHD5-AS1, MRPL40, THAP7, THAP7-AS1, CABIN1, ENSG00000213888, GGA1, ATF4, ADSL, ENSG00000284431, NKIRAS1, LRRFIP2, CAMP,
GPX1, ENSG00000174840, AC092418.2, TMF1, CGGBP1, C3orf38, NSUN3, DHFR2, GTPBP8, AC074044.1, ZBTB20, AC026341.1, ENSG00000288896, TIMMDC1, PLXNA1, TPRA1, MCM2, SRPRB, AC080128.2, SERP1, EIF2A, IFT80, SMC4, PHC3, NCEH1,
AC108667.2, LAMP3, ENSG00000232065, ZFYVE28, CFAP99, RNF4, CFAP184-OT1, GRPEL1, STIM2, STIM2-AS1, TMEM33, ENSG00000249771, GNPDA2, PDCL2, PAICS, RUFY3, G3BP2, CCNG2, SEC31A, THAP9, THAP9-AS1, CENPE, NDUFC1, NAA15, ENSG00000145391,
FSTL5, SAP30-DT, CENPU, ENSG00000249679, SORBS2, TENT4A, ENSG00000251131, ZBTB35, HMGCS1, MEF2C-AS1, CHD1, LOC100289230, GIN1, PPIP5K2, NREP, SRFBP1, SLC12A2, SLC12A2-DT, SKP1, CDKL3, DDX46, ANKHD1, ANKHD1-DT, ANKHD1-EIF4EBP3, FBXO38,
ENSG00000247199, LARP1, FARS2, LY86, H4C2, GTF2H4, ENSG00000288473, B3GALT4, KIFC1, LINC00336, ANKS1A, ZNF76, FOXP4, FOXP4-AS1, GCLC, PRIM2, KCNQ5, PM20D2, PM20D2-AS1, MAP3K7, ENSG00000289020, RNU6-117P, SLC60A2, SLC60A2-DT, STX7,
SLC18B1, RPS12, PEX3, ADAT2, SHPRH, ARID1B, MRPL18, ZNF316, COXFA4, AC007029.1, HDAC9, IGF2BP3, TRA2A, NPY, CDK13, ENSG00000259826, ENSG00000290065, COA1, CHCHD2, ENSG00000289015, GTF2I, MCM7, AP4M1, PRKRIP1, PUS7,
CBLL1, CBLL1-AS1, CPED1, MTPN, CASP2, ENSG00000231840, ZNF862, ACTR3C, LRRC61, ENSG00000188707, NUB1, LINC01003, MNX1, ENSG00000243479, RAB2A, ENSG00000251396, TCF24, DECR1, KLF10, LOC101927245, ATAD2, NDUFB9, TATDN1, AC083843.2, ENSG00000289405,
CHRAC1, PYCR3, ZNF623, ADCK5, DOCK8, DOCK8-AS1, PUM3, ENSG00000289552, UHRF2, CAAP1, TOMM5, ENSG00000256966, NAA35, TBC1D2, ERP44, INVS, NIPSNAP3A, DYNC2I2, KYAT1, TMSB4X, TRAPPC2, OFD1, ACOT9, WDR45, EMD,
DVL1, SSU72, SLC35E2B, MORN1, RER1, SZRD1, KDM1A, TEX46, HNRNPR, ID3, PNRC2, SRSF10, AL512408.1, ENSG00000290006, EYA3, PHACTR4, SNORA16A, ENSG00000229388, PUM1, EIF3I, TSLIG1, MRPS15, ENSG00000238063, FOXJ3, PPIH,
SNORD46, RNU5E-6P, PIK3R3, LOC105378710, AK4, PRKACB, SAMD13, ODF2L, PKN2, PKN2-AS1, RPL5, MTF2, TMED5, CCDC18, GCLM, SLC71A1, ENSG00000288826, AL356488.2, SCARNA2, AL360270.3, CEPT1, DRAM2, SLC16A1, RNVU1-19, AC253572.2,
POLR3C, RNF115, PEX11B, GNRHR2, RNVU1-7, RPRD2, ADAR, DPM3, PMF1, PMF1-BGLAP, TMEM79, SMG5, MGST3, SFT2D2, VAMP4, SUCO, RABGAP1L, COP1, ENSG00000236021, FAM20B, ENSG00000230124, LINC01686, SMG7, LINC01350, CDC73,
ZBTB41, LOC124904478, KIF14, DDX59, DDX59-AS1, ELK4, CD55, SLC30A1, PPP2R5A, LYPLAL1, LYPLAL1-DT, LBR, SRP9, H3-3A, C1orf35, COG2, COA6, COA6-AS1, ENSG00000289377, RBM34, ENSG00000289114, AL591848.3, AHCTF1, FBH1, ANKRD16,
RBM17, PFKFB3, PFKFB3-AS1, DHTKD1, PHYH, PTER, MIR1915, RAB18, MTPAP, MAP3K8, ENSG00000289874, AL392046.1, ZFAND4, CSTF2T, TFAM, CDK1, ADO, AC067751.1, JMJD1C, HERC4, HNRNPH3, LRRC20, ENSG00000289592, DNAJB12, P4HA1,
CHCHD1, ENSG00000288823, STAMBPL1, IFIT3, ENTPD1-AS1, ZNF518A, AC021037.1, NDUFB8, ENSG00000255339, MXI1, EIF3A, ENSG00000289126, PPP2R2D, SIRT3, PSMD13, TMEM80, CD81, SYT9-AS1, EIF3F, TRIM66, RPL27A, TMEM41B, IPO7, ENSG00000289518, COPB1,
PRMT3, KIF18A, EIF3M, CSTF3-DT, API5, TTC17, AC087276.2, MIR4487, MTCH2, FAM111A, LBHD1, UQCC3, TAF6L, AP001160.2, STX5, STX5-DT, TEX54, STIP1, ENSG00000289486, POLA2, ENSG00000285816, AP000944.6, MALAT1, TALAM1, ENSG00000290026,
FIBP, ACY3, FADD, CTTN, RNF121, XNDC1N, XNDC1N-ZNF705EP-ALG1L9P, UCP2, AP003717.4, AP002340.1, PICALM, CTSC, LOC101929174, TAF1D, BKGD, ENSG00000284057, RNU6-952P, MSANTD4, CWF19L2, ATM, RDX, POU2AF1, PAFAH1B2, ENSG00000254678, ATP5MG,
AP001267.1, ENSG00000285827, H2AX, DPAGT1, ENSG00000289124, ARHGEF12, STT3A, ENSG00000149557, CDON, KCNJ1, IGSF9B, RAD52, ERC1, AC004803.1, ENSG00000242444, AKAP3, NDUFA9, ENSG00000255639, VAMP1, ENSG00000255966, PIANP, C12orf57, RNU7-1, U47924.2, EMG1,
PHB2, ENSG00000290146, LPCAT3, BORCS5, LOH12CR2, H4C16, WBP11, C12orf60, C2CD5, ENSG00000250166, FAR2-AS1, IPO8, AC012673.1, SINHCAF, ETFBKMT, ALG10, SLC38A1, SLC38A4-AS1, SENP1, TUBA1C, ENSG00000258101, DIP2B, EIF4B, ENSG00000289854, XPOT,
CNOT2, PRANCR, FAABTP, PPP1R12A, PPP1R12A-AS1, RLIG1, TMPO, NUP37, PARPBP, SLC41A2, ALDH1L2, WASHC4, ATXN2, ATXN2-AS, TPCN1, GCN1, KDM2B, ENSG00000286586, LINC01089, OGFOD2, ABCB9, ENSG00000256028, DDX55, BRI3BP, SLC15A4,
SFSWAP, ZNF140, ZNF268, PSPC1, AL353648.1, RN7SKP2, DGKH, EPSTI1, PHF11, ENSG00000233672, RN7SKP9, TM9SF2, LIG4, TUBGCP3, PCID2, CUL4A, TRAJ45, TRAJ44, CDH24, LOC105370705, BCL2L2, PPP1R3E, RABGGTA, AL096870.6, AL096870.8,
HEATR5A, HEATR5A-DT, NFKBIA, GNG2, DDHD1, DDHD1-DT, MAPK1IP1L, AP5M1, EXOC5, FUT8, ENSG00000276116, ZFYVE26, ZFP36L1, AF111167.1, ENSG00000289340, AC007686.3, POMT2, GSTZ1, GTF2A1, GTF2A1-AS1, KCNK10, CALM1, CCDC88C-DT, PPP4R3A, CPSF2,
NDUFB1, LYSET, MOAP1, ENSG00000259066, WARS1, HSP90AA1, TUBGCP5, MTMR10, ENSG00000259720, MEIS2, GPR176, GPR176-DT, IVD, INO80, ZNF106, FRMD5, LOC124900354, DTWD1, FAM227B, SLC27A2, RSL24D1, CCPG1, PIERCE2, ADAM10, ENSG00000286897,
SLTM, RPS27L, USP3-AS1, SPG21, RNU5B-1, RAB11A, TIPIN, MAP2K5, MAP2K5-DT, FEM1B, ENSG00000260657, PKM, ARIH1, ENSG00000261423, COX5A, RPP25, PPCDC, PRMT2IP, LOC101929408, RPS17, ENSG00000278013, ENSG00000284803, ENSG00000291159, AC103739.1, RCCD1,
PRC1, ENSG00000259424, MEF2A, ALDH1A3-AS1, SELENOS, RAB11FIP3, RAB40C, JMJD8, WDR24, Z92544.2, ANTKMT, TBL3, ENSG00000277602, TRAF7, SNORD60, SNHG19, ENSG00000281010, RNPS1, ENSG00000260778, SRRM2, SRRM2-AS1, FLYWCH1-AS1, IFT38, ENSG00000288935, UBN1,
GLYR1, HAPSTR1, PARN, ENSG00000279620, COQ7, COQ7-DT, PALB2, DCTN5, RBBP6, XPO6, SPNS1, ENSG00000261067, ALDOA, AC093512.1, TBX6, ZNF768, ENSG00000278922, ZNF668, ZNF646, VKORC1, ENSG00000255439, CFAP69P1, RIPOR1, TANGO6, NIP7,
COG8, PDPR, AARS1, IST1, ENSG00000280092, AC025287.2, CMC2, CENPN, ENSG00000286221, GSE1, TIMM22, MNT, ZZEF1, CYB5D2, RN7SL774P, MED11, AC091153.4, ZFP3, ZFP3-DT, CYB5D1, NAA38, PER1, ELAC2, COX10, COX10-DT,
PIGL, UBB, PEMT, AC020558.1, ALDH3A2, LOC100533653, TAOK1, AC068025.1, MIR4523, NSRP1, AC104984.2, hsa-mir-423, MIR423, MIR3184, ATAD5, RNF135, LOC105371734, MYO1D, MYO1D-DT, SLFN11, CCL3, PIGW, PIP4K2B, RNU7-97P, HSD17B1-AS1,
MLX, AC100793.2, LOC124904138, ENSG00000279602, RNU2-4P, LRRC59, RSAD1, TRIM25, AC015912.3, CUEDC1, ICAM2, SUMO2, SLC25A19, MFSD11, SRSF2, TNRC6C, PGS1, ALYREF, SLC16A3, NDUFV2-AS1, PPP4R1, ENSG00000263627, PRELID3A, SEH1L, AC009831.1,
INO80C, ENSG00000267140, ENSG00000289891, ELP2, SLC39A6, ENSG00000288917, SMAD2, SNORD58A, RPL17-C18orf32, RPL17, SNORD58B, ELAC1, ENSG00000267699, POLI, ENSG00000277324, C18orf54, STARD6, TXNL1, ZNF407, ZNF407-AS1, MBP, ENSG00000279981, AC010641.2, GPX4, NDUFS7,
TCF3, ABHD17A, ENSG00000288906, CACTIN, AC011498.1, HDGFL2, FEM1A, AC005523.1, RPL36, CLPP, AC011491.3, ARHGEF18, ENSG00000267852, PNPLA6, ENSG00000269711, CDKN2D, ZNF700, ENSG00000267179, ENSG00000196826, ZNF564, TNPO2, RNASEH2A, RAD23A, GADD45GIP1, HACL2,
TPM4, CHERP, AC008764.6, PGLS, PGLS-DT, ARRDC2, ELL, PLEKHF1, ZNF181, AC020910.5, ALKBH6, ENSG00000248101, LOC101927572, PSMD8, HNRNPL, EID2, ZNF546, PLD3, ARHGEF1, ENSG00000289115, CLPTM1, VASP, EML2-AS1, MIR3190, MIR3191,
CCDC9, AC008532.1, ODAD1, BCAT2, SNRNP70, IL4I1, POLD1, ZNF613, RPS9, AC245052.1, LENG8, LENG8-AS1, LENG9, HSPBP1, U2AF2, ZNF460, ZNF460-AS1, ZNF274, RRM2, LAPTM4A, ENSG00000223734, SLC5A6, ATRAID, NRBP1, TRMT61B,
SPAST, ENSG00000119812, LOC100506235, MTIF2, USP34, USP34-DT, LOC124906013, ENSG00000242735, AC012368.1, C1D, MXD1, MRPL53, USP39, C2orf68, ST3GAL5, RNU2-63P, LOC105374852, KANSL3, VWA3B, MRPS9, MRPS9-AS2, LIMS1, MTLN, SLC35F5, DDX18,
PTPN4, NIFK, SFT2D3, UBXN4, MCM6, CXCR4, ZEB2, MMADHC, MMADHC-DT, RIF1, MARCHF7, AC009961.1, FASTKD1, HNRNPA3, AC079305.3, MIR4444-1, AGPS, AGPS-DT, ITGA4, NEMP2, NEMP2-DT, NABP1, ENSG00000288900, STK17B, HSPE1,
HSPE1-MOB4, KCTD18, CLK1, CFLAR, FAM117B, ABI2, AC080075.1, NDUFS1, EEF1B2, ENSG00000277502, CCNYL1, CTDSP1, AC021016.3, TTLL4, DNAJB2, ACSL3, MFF, MFF-DT, ENSG00000230385, AC017104.1, ENSG00000289018, MTERF4, ENSG00000289253, LOC105373973, STK25,
ENSG00000289555, ING5, D2HGDH, AC114730.1, PDCD1, MRPS26, SF3A3P1, AP5S1, PCNA, SPTLC3, DSTN, KAT14, DTD1, NAA20, ZNF337, ENSG00000226465, DEFB121, PDRG1, RBM39, ENSG00000289872, SNHG11, STK4, STK4-DT, ZNF335, CD40,
PTPN1, CTSZ, MTG2, ENSG00000289537, AL121845.4, TPD52L2, PAXBP1, RCAN1, ENSG00000288711, TTC3, PIGP, AP001046.1, LINC01679, HSF2BP, RRP1B, TRAPPC10, C21orf58, PCNT, ADA2, HIRA, SEPTIN5, GNB1L, ENSG00000289960, YDJC, IGLJ4,
IGLC4, RAB36, SMARCB1, HSCB, CHEK2, CCDC117, XBP1, Z93930.2, SFI1, PISD, ENSG00000235237, ENSG00000100101, NOL12, TOMM22, ENSG00000228274, MRTFA, TEF, SNU13, LOC101927344, POLDIP3, Z93241.1, RNU12, SAMM50, TUBGCP6, ENSG00000288871,
BHLHE40, CRELD1, VHL, SEC13, DPH3, OXNAD1, STT3B, ENSG00000288926, OXSR1, SLC25A38, SS18L2, SETD2, ENSG00000227398, PTPN23, PTPN23-DT, SCAP, NME6, ENSG00000289043, SLC26A6, DALRD3, NDUFAF3, QRICH1, ENSG00000290315, USP4, POC1A,
GLT8D1, SPCS1, DENND6A, DENND6A-DT, GBE1, TFG, NFKBIZ, TIGIT, LRRC58, BTNL12P, SEMA5B, OSBPL11, RPN1, CNBP, LOC105374101, ANAPC13, CEP63, ENSG00000288700, MSL2, NCK1-DT, TFDP2, ENSG00000240875, CCNL1, AC092944.1, GFM1,
LOC100287290, ACTL6A, USP13, TTC14, TTC14-DT, ABCC5, AC131235.3, RPL39L, PCYT1A, LRCH3, MRFAP1, SH3TC1, PI4K2B, ANAPC4, RFC1, AC095057.4, UCHL1, UCHL1-DT, SRD5A3, ENSG00000288695, EXOC1-AS1, UTP3, CCNI, ENSG00000289496, EIF4E,
AC019131.1, METAP1, BANK1, MANBA, UBE2D3, ENSG00000246560, PPA2, PAPSS1, USP53, ENSG00000178636, AFG2A, NUDT6, LARP1B, JADE1, NOCT, ZNF827, RPS3A, PPID, TMA16, SAP30, IRF2, IRF2-DT, AC099343.4, LRP2BP, ANKRD37,
FRG1, FRG1-DT, SLC9A3-OT1, ENSG00000225138, MRPL36, BASP1, BASP1-AS1, SUB1, RAD1, BRIX1, NIPBL, NIPBL-DT, RICTOR, ENSG00000289196, FBXO4, ENSG00000286656, ENSG00000289206, ENSG00000177738, ANXA2R, TRIM23, TRAPPC13, SHLD3, BDP1, TNPO1, ANKRA2,
UTP15, FAM151B, FAM151B-DT, AC026726.1, MEF2C, FBXL17, ENSG00000286503, TMED7, TMED7-TICAM2, SNX2, CEP120, LMNB1, LMNB1-DT, MARCHF3, RAPGEF6, ENSG00000197536, ENSG00000283782, XTBD1, SEC24A, C5orf24, HSPA9, DIAPH1, ENSG00000228737, ARHGAP26, TCERG1,
CSNK1A1, CNOT8, FAXDC2, RNF145, AC134043.2, FBXW11, ENSG00000288799, BOD1, LINC01484, RNF44, UIMC1, RUFY1, CANX, ZFP62, RIPK1, ENSG00000272277, MCUR1, GMNN, CMAHP, H4C1, H1-2, H2BC6, ENSG00000283064, H4C4, H2AC8,
H2BC14, H2AC14, H4C11, H4C12, H3C12, ZSCAN12, TRIM26, PPP1R18, MDC1, TUBB, IER3, DDR1, MICB, ABHD16A, SNORD48, SNHG32, GPSM3, PSMB8-AS1, PSMB8, PSMB9, HLA-DMB, HMGA1, ILRUN, SNRPC, KCTD20,
PXT1, SRSF3, CUL9, HSP90AB1, GSTA4, RN7SK, PHF3, COL19A1, LMBRD1, IBTK, SNX14, SNHG5, ZNF292, LOC124901355, PNRC1, PNRC1-DT, UFL1, ENSG00000233797, GPR63, KLHL32, MMS22L, MIR2113HG, BEND3, ENSG00000287044, GTF3C6,
REV3L, TRAF3IP2-AS1, KPNA5, ASF1A, HINT3, ECHDC1, MED23, ENPP3, AHI1, AHI1-DT, RNA5SP219, MAP3K5-AS1, ENSG00000286646, MAP3K5, IL22RA2, NHSL1, ENSG00000232618, UTRN, MAP3K4, MAP3K4-AS1, RPS6KA2, PHF10, PDCD2, PSMG3, PSMG3-AS1,
LFNG, AP5Z1, FAM220A, SMIM10L3, RPA3, UMAD1, ENSG00000283549, PHF14, ANKMY2, BZW2, SP4, ENSG00000290069, KLHL7, ENSG00000230658, OSBPL3, CREB5, BBS9, ENSG00000228015, DPY19L1, SEPTIN7, SEPTIN7-DT, MATCAP2, ANLN, STARD3NL, PPIA,
FASTKD4, AC020743.3, CCT6A, PSPH, CRCP, ENSG00000290090, TPST1, RABGEF1P1, LOC100996437, RPL31P38, Metazoa_SRP, NSUN5, HSPB1, GSAP, DBF4, SLC25A40, AC007566.1, SGCE, PEG10, ZCWPW1, MEPCE, SLC12A9, ENSG00000228393, ST7-OT4, ST7-AS1,
ENSG00000273596, ENSG00000288635, ENSG00000273571, LSM8, POT1, ENSG00000224897, FMC1, FMC1-LUC7L2, AC083880.1, SSBP1, WEE2-AS1, ZNF398, ZNF783, XRCC2, ERICH1, ERI1, ASAH1, ENSG00000245281, INTS10, CCAR2, TNFRSF10B, TNFRSF10B-AS1, PBK, LOC100130612, DCTN6,
DCTN6-DT, GTF2E2, RNF122, DDHD2, AC084024.4, NKX6-3, ENSG00000289921, TCEA1, SGK3, RDH10, RPL7, UBE2W, ENSG00000258677, ENSG00000286113, ZC2HC1A, ENSG00000286675, SNX16, RBIS, FLJ46284, VPS13B, VPS13B-DT, RNF19A, RRM2B, ENSG00000246263, ENSG00000289653,
AZIN1, ENSG00000253320, NUDCD1, ENY2, MTBP, MRPL13, RNA5SP278, ZNF696, NFX1, NUDT2, KIF24, LINC01506, PABIR1, C9orf40, ENSG00000203321, NMRK1, RFK, VPS13A, VPS13A-AS1, UBQLN1, UBQLN1-AS1, ISCA1, ENSG00000288903, AUH, SPTLC1,
PTCH1, TRIM14, RPL35, ARPC5L, GAPVD1, IER5L, PRRC2B, POMT1, RN7SL328P, SURF6, RABL6, TPRN, ENSG00000223498, TAB3, DDX3X, GPR82, JPX, ENSG00000274430, ENSG00000276784, RLIM, RPL39, LOC107985694, C1GALT1C1, ARHGAP4, HCFC1,
PLXNA3, LAGE3, LINC01409, ENSG00000291215, ENSG00000272438, AL390719.3, TTLL10, TTLL10-AS1, SSU72-AS1, MIB2, AL691432.2, GNB1, C1orf174, LINC01134, KCNAB2, ICMT-DT, DNAJC11, BX323043.1, PIK3CD, LZIC, NMNAT1, AL357140.2, UBE4B, KIF1B, PGD,
DFFA, UBIAD1, MAD2L2, CLCN6, MTHFR, RNU5E-4P, TNFRSF1B, MIR7846, DDI2, SPEN-AS1, RNU1-2, BX284668.6, SH2D5, AL663074.1, HP1BP3, AL109936.2, PITHD1, ELOA-AS1, SRRM1, CLIC4, SYF2, AL031432.4, PAFAH2, PDIK1L, DHDDS,
PIGV, GPATCH3, TMEM222, WASF2, FAM76A, AL020997.5, PPP1R8, ENSG00000286433, RCC1, YTHDF2, ENSG00000289291, SRSF4, PTP4A2, LOC128031832, KHDRBS1, AK2, ZNF362, PHC2, ENSG00000233246, ZMYM4, C1orf216, AGO1, AGO3, MEAF6, CDCA8,
MANEAL, RRAGC, RRAGC-DT, PABPC4, LOC130932201, LINC02811, ZMPSTE24, ENSG00000259943, ZMYND12, PPCS, SLC2A1, SLC2A1-DT, ST3GAL3, ENSG00000236200, ATP6V0B, ENSG00000285649, RPS8, AL592166.1, SNORD55, SNORD38A, PRDX1, AL604028.1, LRRC41, UQCRH, NSUN4,
CDKN2C, FAF1, LINC01562, CZIB, CZIB-DT, LRP8, ENSG00000225675, YIPF1, TTC4, DHCR24, ENSG00000233203, AC096536.2, USP24, ENSG00000284686, JUN, LOC101926907, ENSG00000290013, HSD52, TM2D1, DOCK7, DOCK7-DT, DNAI4, MIER1, ENSG00000289394, GADD45A,
SRSF11, CTH, CRYZ, TYW3, ENSG00000271576, RPF1, SSX2IP, C1orf52, SH3GLB1, CLCA4-AS1, LMO4, LRRC8C, LRRC8C-DT, ENSG00000271949, LRRC8D, ENSG00000272931, ZNF644, TGFBR3, RPAP2, GLMN, DIPK1A, ENSG00000289544, ALG14, SLC35A3, AC118553.1,
ENSG00000283761, CDC14A, PRMT6, VAV3, VAV3-AS1, HENMT1, AL160171.1, WDR47, ATXN7L2, INKA2, INKA2-AS1, DDX20, LOC101928718, CTTNBP2NL, ENSG00000226419, LRIG2, LRIG2-DT, DCLRE1B, AP4B1, CD58, TRIM45, WDR3, GDAP2, SEC22B, RNVU1-31,
LIX1L-AS1, RBM8A, TXNIP, RNVU1-8, PRKAB2, ENSG00000180867, CHD1L, BOLA1, H2AC21, ANP32E, RNU2-17P, PRPF3, ENSG00000203804, SETDB1, LYSMD1, ENSG00000163156, VPS72, ZNF687, ZNF687-AS1, PI4KB, AL391069.3, SPRR2E, CRTC2, AL358472.3, HAX1,
UBE2Q1, PMVK, AL451085.1, PYGO2, ENSG00000271380, THBS3-AS1, MIR92B, FDPS, RUSC1, RUSC1-AS1, LAMTOR2, UBQLN4, ENSG00000289593, METTL25B, ISG20L2, MRPL24, FCRL3, AIM2, IGSF8, DCAF8, DCAF8-DT, ENSG00000232879, AL831711.1, DUSP12, NUF2,
RGS5, LOC127814295, TMCO1, UCK2, MPC2, DCAF6, TIPRL, PRDX6, PRDX6-AS1, DARS2, CENPL, ZBTB37, GAS5, CACYBP, LOC105371622, TOR3A, SOAT1, TOR1AIP1, AL353708.3, XPR1, IER5, ENSG00000289589, GLUL, NPL, LAMC1,
NIBAN1, SWT1, TRMT1L, IVNS1ABP, TPR, ODR4, RGS2, GLRX2, CSRP1, CSRP1-AS1, RABIF, KLHL12, LINC01353, ZC3H11A, ZBED6, PIK3C2B, DSTYK, NUCKS1, IKBKE-AS1, DYRK3, DYRK3-AS1, LINC02608, PACC1, AC092803.1, AC092803.4,
ATF3, GPATCH2, SPATA17, AL356364.1, IARS2, BROX, AIDA, DISP1, SDE2, ENSG00000289341, ENSG00000272562, PARP1, COQ8A, GUK1, IBA57, H2AC25, H2BC26, RNF187, ENSG00000279306, ABCB10, URB2, TAF5L, ENSG00000229228, TOMM20, SNORA14B,
B3GALNT2, KMO, CEP170, SDCCAG8, ADSS2, COX20, BX323046.2, HNRNPU, BX323046.1, DRC8, ENSG00000272195, TFB2M, CNST, ZNF695, ZNF672, AL513303.1, ENSG00000240180, IL15RA, CELF2, UPF2, FAM107B, MEIG1, RPP38, RPP38-DT, SKIDA1,
AL358780.1, DNAJC1, ENSG00000279631, COMMD3, COMMD3-BMI1, KIAA1217, APBB1IP, ANKRD26, WAC, ENSG00000254635, KIF5B, EPC1, ZNF25, ZNF25-DT, ZNF33B, LOC105378268, CSGALNACT2, CSGALNACT2-DT, ZNF22-AS1, ZNF22, WASHC2C, ENSG00000290460, NCOA4, C10orf71, RHOBTB1,
LOC107984236, EGR2, CTNNA3, PBLD, RUFY2, STOX1, DDX21, TYSND1, PPA1, SPOCK2, DDIT4, DDIT4-AS1, DNAJC9, DNAJC9-AS1, ENSG00000288559, BMS1P4-AGAP5, BMS1P4, ENSG00000290737, GLUD1P3, VCL, KAT6B, VDAC2, TMEM254, ENSG00000230091, AL844892.2,
LDB3, GLUD1, MINPP1, ENSG00000286445, PTEN, ACTA2-AS1, PANK1, PANK1-AS1, ENSG00000280560, IDE, KIF11, FRA10AC1, TBC1D12, PAWRP1, PI4K2A, R3HCC1L, SLC25A28, ENSG00000260475, COX15, CUTC, ENSG00000285932, ERLIN1, OGA, KCNIP2-AS1, ARMH3,
NFKB2, SLC68A1, ENSG00000166272, CNNM2, LOC107984265, PCGF6, SFR1, AL360182.2, DUSP5, PDCD4, TRUB1, PDZD8, CACUL1, ENSG00000228485, RGS10, ATE1, PLEKHA1, PSTK, OAT, PWWP2B, INPP5A, RNH1, RPLP2, CHID1, TOLLIP,
TOLLIP-DT, MIR7847, NAP1L4, RNU6-1143P, NUP98, PGAP2, STIM1, STIM1-AS1, AC090587.2, DENND5A, WEE1, SWAP70, AMPD3, RNF141, IRAG1-AS1, CTR9, BTBD10, AC021269.3, FAR1, PSMA1, ENSG00000256206, CYP2R1, FANCF, DNAJC24, DCDC1,
PRRG4, QSER1, CSTF3, HIPK3, NAT10, CAT, PDHX, APIP, FJX1, AMBRA1, CKAP5, LRP4-AS1, AC090589.2, DDB2, SLC39A13, SLC39A13-AS1, FNBP4, UBE2L6, SELENOH, ENSG00000254732, LPXN, PATL1, MRPL16, TMEM138, CYB561A3,
FADS3, TUT1, ENSG00000255508, MTA2, GANAB, INTS5, TMEM179B, AP001160.3, NXF1, WDR74, RNU2-2, SLC3A2, NAA40, MACROD1, ENSG00000288852, DNAJC4, FKBP2, LOC114841035, EHD1, SAC3D1, ZNHIT2, AP003068.3, ENSG00000278952, CAPN1, CAPN1-AS1,
SLC25A45, ENSG00000290057, NEAT1, ENSG00000289259, ENSG00000289883, ENSG00000279243, AP000769.6, MASCRNA, EHBP1L1, ENSG00000289339, BANF1, EIF1AD, SF3B2, LRFN4, ANKRD13D, AIP, ENSG00000231793, KMT5B, IGHMBP2, MRPL21, ENSG00000285693, RELT, MRPL48, LIPT2, LIPT2-AS1,
RPS3, SNORD15A, THAP12, GVQW3, AP001189.4, PCF11, CCDC83, ENSG00000279742, CEP295, MRE11, ANKRD49, FUT4, SESN3, BIRC2, ENSG00000288833, NPAT, ZC3H12C, ENSG00000290078, TIMM8B, SDHD, ENSG00000255292, LINC02762, USP28, SIK3, AP000936.1,
IL10RA, CXCR5, SLC37A4, HYOU1, GRAMD1B, ESAM, ESAM-AS1, CCDC15, CCDC15-DT, EI24, HYLS1, TIRAP, ST3GAL4, GSEC, ENSG00000289398, PRDM10, PRDM10-DT, ACAD8, THYN1, CCDC77, WNK1, ITFG2, ITFG2-AS1, ENSG00000258325, TIGAR,
NCAPD2, MRPL51, NOP2, USP5, LRRC23, ENSG00000111671, RPL13P5, RIMKLB, M6PR, GABARAPL1, LRP6, CDKN1B, AC008115.1, HEBP1, HTR7P1, AC023790.2, AEBP2, AC022509.4, ITPR2, STK38L, BICD1, BICD1-AS1, ALG10B, KIF21A, GXYLT1,
TMEM117, PLEKHA8P1, ANO6, ENSG00000273015, SLC38A2, SLC38A2-AS1, AC025031.4, AC121338.1, ASB8, DDX23, RHEBL1, TUBA1A, PRPF40B, FMNL3, BCDIN3D, ASIC1, LARP4, ATF1, SLC11A2, DAZAP2, CSAD, ZNF740, TARBP2, AC023509.3, ATF7,
ATF7-NPFF, AC076968.1, AC023794.5, ENSG00000257390, PA2G4, RPL41, MYL6B, SPRYD4, NACA, STAT6, CTDSP2, GIHCG, LRIG3, RXYLT1, KICS2, ENSG00000243024, TBK1, IFNG-AS1, MDM2, RAB3IP, OSBPL8, ENSG00000257526, ENSG00000258048, METTL25, CCDC59,
TMTC2, AC091214.1, TMTC3, CEP290, DUSP6, ENSG00000139323, POC1B-GALNT4, LINC01619, EEA1, NDUFA12, ENSG00000289510, AMDHD1, CCDC38, IKBIP, ACTR6, ENSG00000257489, GOLGA2P5, MYBPC1, CHPT1, NT5DC3, ENSG00000257327, HSP90B1, TTC41P, MIR3652, HCFC2,
GLT8D2, TMEM263, PWP1, ANKRD13A, ENSG00000280426, ATP2A2, ENSG00000289311, ARPC3, MAPKAPK5, MAPKAPK5-AS1, ENSG00000292259, NAA25, HECTD4, DDX54, RITA1, DRC10, SLC8B1, RBM19, MAP1LC3B2, SPRING1, RNFT2, ENSG00000290033, TESC, ENSG00000258285, PEBP1,
RPLP0, PXN-AS1, RNU4-1, COX6A1, ENSG00000111780, SRSF9, CAMKK2, ORAI1, DIABLO, VPS33A, ENSG00000256861, ZCCHC8, AC127002.2, RSRC2, KNTC1, DENR, PITPNM2, KMT5A, GTF2H3, EIF2B1, AC122688.2, ENSG00000256810, PUS1, ENSG00000255992, AC137590.2,
EP400P1, ANKLE2, ZNF26, ZNF84, ZNF84-DT, ZNF891, ZNF10, ENSG00000256825, ZMYM5, ENSG00000289235, XPO4, SKA3, MRPL57, ENSG00000234685, ENSG00000262619, TNFRSF19, PARP4, MTMR6, RPL21, ENSG00000234772, ENSG00000275294, GTF3A, PAN3, ENSG00000261485, USPL1,
FRY, AL138708.1, N4BP2L1, RFC3, PROSER1, NHLRC3, MRPS31, NAA16, ENOX1, AL162713.1, AL162713.2, CCDC122, LACC1, AL512506.1, RUBCNL, FNDC3A, CDADC1, ENSG00000288743, KPNA3, AL136301.1, DLEU2, AL137060.3, NEK5, LOC101929657, MRPS31P5,
VPS36, ENSG00000250299, ENSG00000273784, BORA, MZT1, KCTD12, MIR17HG, UGGT2, IPO5, ENSG00000260992, ENSG00000285448, ENSG00000203441, PCCA, ENSG00000274605, ANKRD10, LAMP1, DCUN1D2, SLC9D1, CDC16, CHAMP1, ENSG00000229723, ENSG00000259060, TRAV38-2DV8, ENSG00000259003, ENSG00000259054,
ABHD4, AC243965.2, SLC7A8, NRL, EMC9, GMPR2, NEDD8, NEDD8-MDP1, TINF2, ENSG00000289979, CIDEB, LTB4R, HECTD1, BAZ1A-AS1, SRP54, ENSG00000258704, PPP2R3C, PRORP, ENSG00000258790, BRMS1L, AL162311.3, FBXO33, LOC105370460, RPL36AL, MGAT2,
KLHDC1, ARF6, SAV1, ENSG00000289866, CNIH1, GMFB, GCH1, PELI2, ACTR10, PSMA3, TIMM9, KIAA0586, PCNX4, PCNX4-DT, SIX1, TRMT5, SLC38A6, HIF1A-AS3, WDR89, LOC105370532, SGPP1, ESR2, AL161756.1, AL355076.2, PALS1
